# HMGXB3

Organism: Homo sapiens
Source: miEAA, NPInter mature

microRNAs (3):
hsa-miR-324-3p hsa-miR-615-3p hsa-miR-454-3p
